# Kohlschutter Tonz syndrome

Organism: Homo sapiens
Source: DisGeNET, all sources
Class: Disease or Syndrome

Score 0.3 or more (2):
- ROGDI (rogdi atypical leucine zipper)
- SLC13A5 (solute carrier family 13 member 5)

Score below 0.1, mostly text-mined (6):
ACADSB, AUH, DHCR7, HSD17B10, ACAD8, FKBP14

UMLS: C0406740
